Organism: Homo sapiens
Source: ChEA3 tissue library, prostate
Content: genes co-expressed with the factor in samples of this tissue

Co-expressed genes (300):
CTU1, METRN, GFER, ALKBH7, DNAJC17, DEGS2, RNASEK-C17orf49, DGCR6, ZNF414, CTC-260F20.3, TRAPPC5, MIEN1, RP11-315D16.2, FUZ, UQCC3, P2RY11, BRICD5, MGC2752, RP11-345J4.5, RPL23AP57, ALKBH4, JMJD8, FOXP3, TM7SF2, RMND5B,
MESD, C1orf35, GINS2, SPDYE7P, SIX3, CTD-2192J16.22, RP11-23E10.4, TTC36, B3GNT4, RP11-734E19.1, GP1BB, LIPT2, RP11-36C20.1, SMDT1, RP11-130L8.3, PTGDR2, CABP7, TMEM223, ANKRD16, MMAB, DHRS7B, MRPS11, SRPK2P1, ANAPC7, RPL12P27,
PHKG1, RP1-296G17.3, YWHAEP1, RPL12P12, SHC1P2, SUN3, RP11-290O12.1, DPP6, LIN7B, DNASE2, TIMM50, ST13P2, COPS6, PPP1R27, CTC-479C5.12, DBIL5P, NR1I3, HMGB1P1, RSPH9, RP11-542C16.2, RPL21P122, MTND4P30, RP4-785G19.2, SLC39A4, RPF2,
CCDC74BP1, NTMT1, RP11-480O10.2, RPL23AP38, CSTL1, NPM1P4, RP11-10G12.2, SUPT4H1, RPL5P9, MRGBP, GS1-309P15.4, FDX2, DND1, RP11-354K4.1, GABBR2, DGAT1, LL0XNC01-131B10.2, DALRD3, FOXH1, RP11-434D2.9, SLC49A3, RPS8P10, TIMM13, RP11-48B14.1, SLC60A2P1,
RPL13AP6, SH2D7, RP11-983G14.3, TRMT2A, COA8, ST13P15, AD000671.6, RP5-928E24.4, RPS26, GBP1P1, GGTA2P, FRG1FP, BRD7P2, CCDC34, SLC25A48, MGMT, FAM133DP, NDUFS6, AC111200.2, RP11-692M12.5, MPV17L2, POLD4, RPL12P42, ZFPM1, SLC5A2,
RPGRIP1, PPP1R14D, HMGB1P5, RPL5P24, AL354828.1, AIPL1, FIBP, RPL13AP3, CTC-484M2.1, ZNF257, CRLF2, ECE2, SLA2, OR7E14P, TIMM22, BCDIN3D, CCL15, STOML1, GCDH, YBX1P1, RP11-90O23.1, TIMM8B, LYPD4, PIGM, GPATCH1,
RP11-24B13.2, C17orf67, RPL5P12, TBCAP3, ANKRD19P, RP11-820K3.2, HOXC9, PSMD10P2, THOC2, RPL12P13, TEKT3, QTGAL, OAZ1, STK16, MMP24, AC008686.1, PPM1N, EMILIN3, EIF5AL1, SIL1, ZNRD2, RAD9A, FAM221B, KRTAP5-4, DNAJC30,
NKPD1, EPN3, SNRNP48, POLR3K, ARHGAP19-SLIT1, PTRH1, PECR, TREX2, RP11-113I24.1, AC009950.1, PRMT7, NENF, RP11-93O17.2, RP11-356M20.2, FRG1CP, PPCDC, ZNF526, U47924.6, RP11-701I24.1, HMGN1P38, ZNF428, HS3ST1, ST13P3, HMGN1P37, CIMIP2A,
AC007192.4, RPSAP75, RP11-3B12.4, IFT122, RAB13, MYL10, ENOX2, AC091492.2, FUT2BP, GAGE1, NR2C2AP, SNRNP35, HDDC2, GCC1, RPL23AP31, SHCBP1L, RPL13, CHST5, MEA1, CCDC174, MXD3, LSMEM2, ZNF90P3, ARID3A, CIAO3,
RPL36, BNIP3P1, CTC-454I21.3, CMB9-22P13.1, PURA, HMGN1P14, RP11-628J14.1, TYW2, NAP1L6P, PIGX, DNAJB12, CTD-2090I13.3, PGP, CCDC107, GRK4, KLLN, CWF19L2, MED16, FAM78A, RWDD4P2, RP11-234N17.1, FRG1EP, SURF2, CCDC59, RPL13A,
MNS1, KHK, OR8B6P, SLC13A1, NPB, POLR2L, RP11-259G18.1, PDE6B, ZNF688, PHKG2, RPS11P6, POLR1G, BAIAP3, HAUS5, FGF22, AC004953.1, RP11-804M7.1, FAM110A, TMEM239, GEMIN7, CD72, ESS2, CENPK, SRP72, RP11-43P5.1,
SLC7A9, GALNT9, FIMP1, IRF2BPL, ZNF689, GJD2, WDR83, EXOSC9, IMP4, NCR1, RP11-691N7.6, ARL14EP, RP11-578F21.4, TRMT61A, RP11-54D18.4, SRP72P1, EIF2S2P2, HOATZ, CHCHD5, KCTD19, TTLL2, PIPSL, NDUFA3, RPSAP8, MIXL1

Transcription factor: ZNF771 (zinc finger protein 771)
